creatine:sodium symporter activity (GO:0005309)
Homo sapiens, miEAA, GO Annotations indirect mature

microRNAs (62):
hsa-miR-122b-5p, hsa-miR-1256, hsa-miR-1468-3p, hsa-miR-1587, hsa-miR-190a-3p, hsa-miR-196a-5p, hsa-miR-19a-3p, hsa-miR-19b-3p, hsa-miR-27a-3p, hsa-miR-300, hsa-miR-3121-5p, hsa-miR-3126-3p, hsa-miR-3128, hsa-miR-3148, hsa-miR-3163, hsa-miR-3174, hsa-miR-320a-3p, hsa-miR-340-5p, hsa-miR-3606-5p, hsa-miR-3620-5p, hsa-miR-3662, hsa-miR-3663-3p, hsa-miR-3688-3p, hsa-miR-381-3p, hsa-miR-382-5p,
hsa-miR-3976, hsa-miR-4437, hsa-miR-4448, hsa-miR-4477a, hsa-miR-4639-5p, hsa-miR-4674, hsa-miR-4694-3p, hsa-miR-4720-5p, hsa-miR-4768-5p, hsa-miR-4799-3p, hsa-miR-484, hsa-miR-5011-5p, hsa-miR-513c-5p, hsa-miR-514b-5p, hsa-miR-548aj-5p, hsa-miR-548aw, hsa-miR-548c-3p, hsa-miR-548f-5p, hsa-miR-548g-5p, hsa-miR-548x-5p, hsa-miR-5588-5p, hsa-miR-5680, hsa-miR-6124, hsa-miR-6740-5p, hsa-miR-6780a-3p,
hsa-miR-6782-3p, hsa-miR-6791-3p, hsa-miR-6829-3p, hsa-miR-6833-3p, hsa-miR-6868-5p, hsa-miR-6873-3p, hsa-miR-6881-3p, hsa-miR-7109-3p, hsa-miR-7111-3p, hsa-miR-877-3p, hsa-miR-921, hsa-miR-92a-3p
